Organism: Homo sapiens
Source: Enrichr library Allen Brain Atlas 10x scRNA 2021
Set type: marker genes of a cell type
Resource: https://portal.brain-map.org/

Up-regulated or higher (180):
AATF, ABCB9, ABCC8, ABHD12, ACADSB, ACTN4, ADAM20, ADAM9, AGAP3, ANKRD42, ANKRD62, ANKS6, ARHGAP39, ARL13B, ASPNAT, BCL2L13, BHLHE40-AS1, BZW2, C18orf61, C2orf72, CCDC146, CFAP92, CHASERR, CHCHD6, CHD1L,
CIAO1, CKMT1B, CNTNAP1, COL27A1, CREM, CYFIP1, DCP1A, DCPH1, DCUN1D2, DELE1, DEPDC5, DHRSX, DNAH9, DNMT3A, DPY19L2P2, ECHDC1, ERCC1, FAM153A, FGD1, FGF9, FKBP5, GFRA2, GLB1L3, GLS2, GPAT3,
GPT2, HDLBP, HHAT, HM13, HMCES, HNRNPM, HYDIN, IDE, IFFO1, IFNAR2, INTS4P1, INTS8, IPO5, IRS2, KCNA2, KCNC3, KIAA0753, KIF13A, LINC01106, LINC02693, LOC100130987, LOC100506860, LOC101930091, LOC102724580, LOC105369825,
LOC105371026, LOC105372432, LOC105373439, LOC105379252, LOC105379273, LOC284581, LOC339874, LRRC37A2, LTBP3, LZTS3, MALT1, MAMDC2, MEST, MFAP3L, MOK, MOXD1, MRPL1, NAF1, NARS1, NBN, NBPF11, NELFA, NEURL1, NF2, NFATC3,
NFIC, NHLRC2, NUDT5, NUP54, NUP93, PCID2, PCSK7, PDE12, PDPK1, PEX14, PICK1, PIGL, PITPNM2, PLEC, PLEKHA2, PNKD, PNMA3, POGLUT1, POLR2J3, PPIP5K1, PRCP, PRKD3, PRR14L, PRRT2, PTGR1,
PTPN14, PXYLP1, RAB12, RAD54B, RAPGEFL1, RBBP7, RCOR1, RHOT2, RPL31, RPS6KA5, RRP8, RSAD1, RTN4RL1, SACM1L, SCN4B, SCP2, SEMA4F, SETD3, SHFL, SIRT2, SLC25A37, SLC7A6, SPAG1, SRP54-AS1, STARD9,
STEAP2, SYCP2, TAF3, TAF4B, TIMP3, TMEM243, TMPO, TNFRSF21, TNFRSF25, TNRC18, TPMT, TPTE2P1, TSEN2, TTC8, TTC9C, TUBG2, TUT7, TYW1B, UBE2E1, UBE2G1, USP37, USP49, VAMP1, VWA5B2, VXN,
WDR20, YTHDF3, ZBTB43, ZCCHC14, ZSCAN25

Down-regulated or lower (10):
ADARB2 BACH2 CELF4 FCHSD2 NSG2 SLC44A5 STARD13 TENM3 XKR4 ZNF385D

Gene set: Human Exc L3 LAMP5 CARM1P1
